Organism: Drosophila melanogaster
Source: Gene Ontology annotations
Aspect: biological process
Evidence codes: IMP mutant phenotype

Genes annotated directly (1):
- kn (knot): involved in, IMP PMID:10477305

GO term: specification of segmental identity, intercalary segment
The specification of the characteristic structures of the intercalary segment of the anterior head, following establishment of segment boundaries. Identity is considered to be the aggregate of characteristics by which a structure is recognized.
Identifier: GO:0035291
Parent terms: is a specification of segmental identity, head; part of anterior head segmentation
